Organism: Homo sapiens
Source: Harmonizome dataset OMIM Gene-Disease Associations
Set type: phenotype
Association: gene-phenotype associations by literature evidence for phenotype-causing gene mutations
Measurement: association by literature curation

Genes (2):
- DELEC1 (deleted in esophageal cancer 1)
- LZTS1 (leucine zipper tumor suppressor 1)

Set: esophageal squamous cell carcinoma
A squamous cell carcinoma arising from the esophagus. It is associated with a long history of tobacco and alcohol abuse and is exceedingly rare before the age of 30. The median age is around 65 in both males and females. It is located mostly in the middle and lower third of the esophagus. Grossly, polypoid, ulcerated, plaque-like and occult lesions have been described. The microscopic features are the same as in other squamous cell carcinomas. Any degree of differentiation may occur, and variation within a single tumor is common. The prognosis is poor. (Experimental Factor Ontology, EFO_0005922)
Link: http://www.omim.org/entry/133239
